PD182247
Homo sapiens, Probes & Drugs

Targets (4):
- CA9 (carbonic anhydrase 9): biochemical pActivity 6.95
- CA12 (carbonic anhydrase 12): biochemical pActivity 7.48
- CA2 (carbonic anhydrase 2): biochemical pActivity 7.19
- CA1 (carbonic anhydrase 1): biochemical pActivity 6.9
